Disease: Carney-Stratakis syndrome
Species: Xenopus tropicalis
Database: Alliance of Genome Resources disease annotations
Description: A syndrome that is characterized by the presence of multicentric paragangliomas and multifocal gastrointestinal stromal sarcoma tumors.
Identifier: DOID:0080533
Synonyms: Carney dyad; gist-paraganglioma dyad; paraganglioma and gastric stromal sarcoma; paraganglioma and gastric stromal sarcoma syndrome; paraganglioma and gastrointestinal stromal tumor
Parent terms: is a autosomal dominant disease; is a paraganglioma; is a syndrome; is a gastrointestinal stromal tumor
Evidence codes: IEA electronic annotation

Associated genes (3):
- sdhb (succinate dehydrogenase complex subunit B, iron sulfur (Ip)): implicated via orthology, IEA based on SDHB (Hsa)
- sdhd (succinate dehydrogenase complex subunit D, integral membrane protein): implicated via orthology, IEA based on SDHD (Hsa)
- sdhc (succinate dehydrogenase complex subunit C): implicated via orthology, IEA based on SDHC (Hsa)
